microRNA set: NHLRC3
Species: Homo sapiens
Database: miEAA, miRTarBase mature

microRNAs (64):
- hsa-let-7a-5p
- hsa-let-7b-5p
- hsa-let-7c-5p
- hsa-let-7d-5p
- hsa-let-7e-5p
- hsa-let-7f-5p
- hsa-let-7g-5p
- hsa-let-7i-5p
- hsa-miR-106b-5p
- hsa-miR-1206
- hsa-miR-1258
- hsa-miR-125a-3p
- hsa-miR-1304-5p
- hsa-miR-16-5p
- hsa-miR-17-5p
- hsa-miR-181a-5p
- hsa-miR-181b-5p
- hsa-miR-181c-5p
- hsa-miR-181d-5p
- hsa-miR-192-5p
- hsa-miR-196a-5p
- hsa-miR-202-3p
- hsa-miR-20a-5p
- hsa-miR-20b-5p
- hsa-miR-3125
- hsa-miR-335-5p
- hsa-miR-3529-5p
- hsa-miR-3606-3p
- hsa-miR-374a-5p
- hsa-miR-379-5p
- hsa-miR-382-5p
- hsa-miR-3916
- hsa-miR-3927-3p
- hsa-miR-4458
- hsa-miR-4495
- hsa-miR-4500
- hsa-miR-4709-3p
- hsa-miR-495-3p
- hsa-miR-495-5p
- hsa-miR-513a-3p
- hsa-miR-513c-3p
- hsa-miR-519d-3p
- hsa-miR-548ac
- hsa-miR-548ae-3p
- hsa-miR-548ah-3p
- hsa-miR-548aj-3p
- hsa-miR-548am-3p
- hsa-miR-548aq-3p
- hsa-miR-548bb-3p
- hsa-miR-548d-3p
- hsa-miR-548h-3p
- hsa-miR-548j-3p
- hsa-miR-548x-3p
- hsa-miR-548z
- hsa-miR-552-3p
- hsa-miR-5688
- hsa-miR-6516-3p
- hsa-miR-6736-3p
- hsa-miR-6831-5p
- hsa-miR-6844
- hsa-miR-6859-5p
- hsa-miR-93-5p
- hsa-miR-96-5p
- hsa-miR-98-5p
